cellular response to nutrient levels
Pseudomonas aeruginosa PAO1, Gene Ontology annotations

Any process that results in a change in state or activity of a cell (in terms of movement, secretion, enzyme production, gene expression, etc.) as a result of a stimulus reflecting the presence, absence, or concentration of nutrients.

Identifier: GO:0031669
Parent terms: is a response to nutrient levels; is a cellular response to stimulus
Child terms with annotated genes: cellular response to starvation (17); cellular response to nitrogen levels (1)
Aspect: biological process
Evidence codes: IBA biological aspect of ancestor

Genes annotated directly (1):
- PA4606 (hypothetical protein): involved in, IBA

Further genes annotated to more specific terms (16):
- cysN (bifunctional sulfate adenylyltransferase subunit 1/adenylylsulfate kinase)
- PA2327 (ABC transporter permease)
- PA3938 (taurine-binding protein)
- PA3313 (hypothetical protein)
- PA1786 (hypothetical protein)
- PA4351 (acyltransferase)
- cysI (sulfite reductase)
- PA2328 (hypothetical protein)
- PA3936 (taurine ABC transporter permease)
- PA3403 (hypothetical protein)
- relA (GTP pyrophosphokinase)
- ppx (exopolyphosphatase)
- PA2033 (hypothetical protein)
- PA3448 (ABC transporter permease)
- phoR (two-component sensor PhoR)
- fumC2 (fumarate hydratase)
